calcium ion binding involved in regulation of presynaptic cytosolic calcium ion concentration
Mus musculus, Gene Ontology annotations

The directed change of presynaptic cytosolic free calcium ion concentration in the cytosol via the reversible binding of calcium ions to calcium-binding proteins in the cytosol thereby modulating the spatial and temporal dynamics of changes in presynaptic cytosolic calcium concentrations.

Identifier: GO:0099534
Synonyms: calcium ion binding involved in regulation of presynaptic cytosolic calcium levels; presynaptic calcium ion buffering; regulation of presynaptic cytosolic calcium ion concentration by calcium ion buffering
Parent terms: is a calcium ion binding
Aspect: molecular function
Evidence codes: IDA direct assay; IEA electronic annotation; IMP mutant phenotype

Genes annotated directly (2):
- Calb1 (calbindin 1): enables, IDA (occurs in hippocampal mossy fiber to CA3 synapse) PMID:12691666; IDA (occurs in glutamatergic synapse; occurs in hippocampal formation) PMID:12691666; IDA (occurs in GABA-ergic synapse; occurs in neocortex) PMID:12691666; IMP (occurs in hippocampal mossy fiber to CA3 synapse) PMID:12691666; 3 more
- Calb2 (calbindin 2): enables, IDA PMID:10220453; IDA (occurs in parallel fiber to Purkinje cell synapse) PMID:23273895; IMP (occurs in parallel fiber to Purkinje cell synapse) PMID:23273895; IEA
